microRNA set: ATXN1L
Species: Homo sapiens
Database: miEAA, NPInter mature

microRNAs (13):
hsa-miR-330-3p, hsa-miR-18a-3p, hsa-miR-4735-3p, hsa-miR-19b-1-5p, hsa-miR-26a-2-3p, hsa-miR-4676-3p, hsa-miR-16-2-3p, hsa-miR-18b-3p, hsa-miR-454-3p, hsa-miR-1224-3p, hsa-miR-892c-3p, hsa-miR-452-3p, hsa-miR-19a-3p
